GO term: cellular response to retinoic acid
Species: Bos taurus
Database: Gene Ontology annotations
Description: Any process that results in a change in state or activity of a cell (in terms of movement, secretion, enzyme production, gene expression, etc.) as a result of a retinoic acid stimulus.
Identifier: GO:0071300
Synonyms: cellular response to vitamin A acid
Parent terms: is a response to retinoic acid; is a cellular response to lipid; is a cellular response to oxygen-containing compound
Aspect: biological process
Evidence codes: IBA biological aspect of ancestor; IEA electronic annotation; ISS sequence or structural similarity

Genes annotated directly (3):
- BRINP3 (BMP/retinoic acid inducible neural specific 3): involved in, IBA
- BRINP1 (BMP/retinoic acid inducible neural specific 1): involved in, IBA; IEA
- AQP1 (aquaporin 1): involved in, ISS

Genes annotated directly: involved in, IEA (17):
A0AAF6YHR7, ABL2, ALDH1A2, CYP26B1, EPHA3, GSK3B, LYN, OSR1, PTK2B, PTK6, RXRB, SNW1, SOX9, STRA8, TESC, TWF2, WNT7B
